FAT10 activating enzyme activity
Dictyostelium discoideum, Gene Ontology annotations

Catalysis of the activation of the small ubiquitin-related modifier FAT10, through the formation of an ATP-dependent high-energy thiolester bond.

Identifier: GO:0019780
Parent terms: is a ubiquitin-like modifier activating enzyme activity
Aspect: molecular function
Evidence codes: IBA biological aspect of ancestor

Genes annotated directly (1):
- DDB_G0277047 (hypothetical protein): enables, IBA
